P6.pppl
Caenorhabditis elegans, Alliance of Genome Resources curated wild-type expression

Left daughter cell of P6.ppp, fuses into hermaphrodite vulE syncytium.

Identifier: WBbt:0004450
Parent terms: is a vulval syncytia precursor

Genes expressed here (4):
- egl-17 (uncharacterized protein): (Nematoda Life Stage, in situ reporter) PMID:12710960
- lag-2 (Protein lag-2): (Nematoda Life Stage, in situ reporter) PMID:21596897
- nhr-57 (Nuclear hormone receptor family member nhr-57): (Nematoda Life Stage, in situ reporter) PMID:31126994
- zmp-1 (Matrix metalloproteinase-A): (Nematoda Life Stage, in situ reporter) PMID:11060231
